GO term: cell surface
Species: Candida parapsilosis CDC317
Database: Gene Ontology annotations
Description: The external part of the cell wall and/or plasma membrane.
Identifier: GO:0009986
Synonyms: cell associated; cell bound
Parent terms: is a cellular anatomical structure
Aspect: cellular component
Evidence codes: IDA direct assay; IEA electronic annotation

Genes annotated directly (32):
- ECM33 (Ecm33p): located in, IDA PMID:26636137; IEA
- CRH11 (transglycosylase): located in, IDA PMID:26636137
- ENO1 (phosphopyruvate hydratase): located in, IDA PMID:31269895; IDA PMID:26636137
- PGI1 (glucose-6-phosphate isomerase): located in, IDA PMID:31269895
- OP4 (Op4p): located in, IDA PMID:26636137
- RBE1 (sterol-binding protein): located in, IDA PMID:26636137
- PDC11 (indolepyruvate decarboxylase 1): located in, IDA PMID:31269895; IDA PMID:26636137
- PIR1 (beta-1,3-glucan linked protein): located in, IDA PMID:26636137
- PLB51: located in, IDA PMID:26636137
- CHT2 (GPI-linked chitinase CHT2): located in, IDA PMID:26636137
- ADH1 (Adh1p): located in, IDA PMID:31269895; IDA PMID:26636137
- KAR2 (Hsp70 family ATPase): located in, IDA PMID:26636137
- PHO100 (Pho100p): located in, IDA PMID:26636137
- TPI1 (triose-phosphate isomerase): located in, IDA PMID:31269895
- BGL2 (glucan 1,3-beta-glucosidase): located in, IDA PMID:26636137
- CPAR2_200500 (uncharacterized protein): located in, IDA PMID:26636137
- YWP1: located in, IDA PMID:26636137
- TOS1 (Tos1p): located in, IDA PMID:26636137
- MP65 (putative family 17 glucosidase): located in, IDA PMID:26636137
- ACH1 (acetyl-CoA hydrolase): located in, IDA PMID:31269895
- GPM1 (phosphoglycerate mutase): located in, IDA PMID:31269895
- ATP1 (F1F0 ATP synthase subunit alpha): located in, IDA PMID:26636137
- FBA1 (fructose-bisphosphate aldolase): located in, IDA PMID:31269895
- ALD5 (aldehyde dehydrogenase (NAD(P)(+))): located in, IDA PMID:31269895
- TAL1 (sedoheptulose-7-phosphate:D-glyceraldehyde-3-phosphate transaldolase): located in, IDA PMID:31269895
- ENG1 (endo-1,3(4)-beta-glucanase): located in, IDA PMID:26636137; IEA
- PHR2 (1,3-beta-glucanosyltransferase): located in, IDA PMID:26636137
- SCW11 (putative glucan endo-1,3-beta-D-glucosidase): located in, IDA PMID:26636137
- TDH3 (glyceraldehyde-3-phosphate dehydrogenase (phosphorylating)): located in, IDA PMID:31269895; IDA PMID:26636137
- ILV5 (ketol-acid reductoisomerase): located in, IDA PMID:31269895
- PGK1 (phosphoglycerate kinase): located in, IDA PMID:31269895
- GND1 (phosphogluconate dehydrogenase (decarboxylating)): located in, IDA PMID:31269895
